# phosphatidylserine decarboxylase activity

Organism: Schizosaccharomyces pombe
Source: Gene Ontology annotations
Aspect: molecular function
Evidence codes: IBA biological aspect of ancestor; IEA electronic annotation; IGI genetic interaction; IMP mutant phenotype

Catalysis of the reaction: H+ + phosphatidyl-L-serine = CO2 + phosphatidylethanolamine.

Genes annotated directly (3):
- psd2 (phosphatidylserine decarboxylase Psd2): enables, IGI with psd3, psd1 PMID:19286980; IMP PMID:19286980; IEA; IBA
- psd1 (phosphatidylserine decarboxylase Psd1): enables, IGI with psd2, psd3 PMID:19286980; IMP PMID:19286980; IEA; IBA
- psd3 (phosphatidylserine decarboxylase Psd3): enables, IGI with psd2, psd1 PMID:19286980; IMP PMID:19286980; IEA

Identifier: GO:0004609
Parent terms: is a carboxy-lyase activity
